# Breast MCF-7 BTO:0000093 MCF7 NCI60

Organism: Homo sapiens
Source: Enrichr library ProteomicsDB 2020
Set type: proteins with high abundance in a cell line or tissue by mass spectrometry
Resource: https://www.proteomicsdb.org/

Genes (363):
SNRPD2, NHERF1, SMYD5, BOLA1, MPLKIP, GSTZ1, CASP2, ISOC1, DCTPP1, GATA3, C5orf24, NR2C2AP, PPM1D, COMT, USP40, RNF14, ZFYVE21, SNRNP27, ANGEL2, EFHD1, GNPNAT1, MED7, PTMA, RP9, DTWD2,
SMYD4, SYTL2, BMI1, HSBP1, RPP40, DHPS, SCIN, HMGN1, REPIN1, RAD51AP1, IRS1, TXNL1, CLINT1, SIX5, SCML2, EEIG2, HEBP1, TPD52L1, GSTT1, CFDP1, PPP1R13B, TRIM41, ANKRD39, TNPO2, PPDPF,
IMPACT, PCGF3, INTS15, CIRBP, PDZD11, ARHGAP39, POLR1H, PREX1, RGL2, SNX14, PUS7, DYM, MTHFSD, GTF2H5, YAF2, RALGPS2, HNRNPH3, GFRA1, PFDN6, YWHAZ, DDAH2, BARD1, INO80B, KCTD15, TSPYL5,
ZNF428, CAP2, POLE4, PPP3R1, ARF5, PRPF18, ARK2N, ELF2, PMF1, ALDOA, RAD51C, SMAD1, HNRNPAB, ZFAND3, TNRC18, RBM23, DCAF7, GPATCH2, TAF11, S100A11, FOXA1, HEXIM2, ARVCF, PTPRF, CORO1B,
VBP1, PHC3, TRIP6, BOD1, CBX1, CUX1, ANKS1A, USP5, ZHX2, STARD13, SELENBP1, TTC21B, ADK, TBX3, FUS, MCM4, GPD1L, DTD2, RFXANK, USP32, BCL9L, KRT8, SET, HELB, PEBP1,
DTWD1, CASZ1, ING3, SHTN1, TMOD3, PNMA1, IFT81, NUCKS1, EIF2AK1, C2orf76, TRERF1, GTF2A1, RPS6KB1, PYGO2, UBE2N, GAB1, TPCN1, TANC2, TRPS1, REPS2, SEMA3C, KBTBD2, ANP32E, UBE2T, EVI5,
CRABP2, KARS1, MANSC1, POU2F1, ZNF277, SHMT1, PACSIN1, U2AF1, ALKBH4, RAB3IP, MAF1, TRIM3, YBX1, CKS1B, GSTM4, CHN1, SRSF2, AP4E1, TMEM102, LARP6, GSTM3, SNRPF, KBTBD4, AKTIP, PLXNA2,
TRIM28, NDEL1, TAF10, TFAP2C, PCGF5, KDM6A, ZBTB2, RPRD2, SPICE1, RSBN1L, TNRC6C, GOLGA1, ADAT1, HNRNPA3, HUS1, MEPCE, TMCO6, AKAP9, SRSF5, PACS2, LMNB1, PYCR3, PANK1, HNRNPC, GATAD1,
SPIRE1, IGFBP5, RBM8A, TBP, BCOR, GRHL2, PATJ, RPL12, PABIR2, EFEMP1, SUDS3, CPNE3, DCXR, EPS8L1, ITPK1, HDGF, PCGF6, ARNT, IRF2BP1, GSE1, SIX4, ELOF1, MTHFD1, TYW5, ARID4A,
AIF1L, LMTK2, U2AF2, LATS1, LYST, POLR2I, ANAPC16, SNRPE, SETD5, FBP2, TCEA3, TCEAL4, DDX59, ZNF773, CBX3, HNRNPA1, PRKCI, DSP, NOL3, FAM168A, LRRK1, EPB41L5, ANKRD40, HMG20B, APRT,
SRRM2, REST, SACK1B, EPC1, YWHAE, PRDX2, HSPB8, FBP1, ITGB8, PPM1E, ARID2, TXNIP, EIF4B, SSH3, PHAX, GET3, KRT18, RBM4, VPS4B, ERH, MYO5C, TRIM33, SREBF2, CNOT4, MED31,
PRKAB2, PKIB, TBC1D22B, CRADD, CCDC85C, WDR73, ACTR6, ZNF3, CRTC1, DOT1L, EPPK1, SULT2B1, ESRP2, HNRNPF, INPP4B, MST1R, GON4L, ICA1, MATR3, RAD23B, FCER1G, LZTS2, BRIP1, PI4KB, MB,
FKBP4, PCBP2, ESD, DCAF5, MED13L, COA5, CRIP2, RAI1, PARD6B, YBX2, PDRG1, SIK2, FBXL17, VGLL4, SPA17, SNX33, BAG3, MIER3, LIN37, BOLA2B, ZHX3, KCTD3, TPI1, ATXN7L3B, HINT1,
PAFAH1B3, R3HCC1L, ZNF618, ATXN3, BANF1, CSPP1, RBBP7, MNX1, USP8, HDDC3, MDK, KRT19, NPEPL1, NOTCH3, HEATR6, PHF10, HMGB1, POLI, POLL, TAF4, NUMA1, LIN54, PGM5, CCNT2, PSPC1,
ACBD7, WDR20, MAPT, ADI1, TSLIG3C, POGK, RCOR1, PRMT6, FBXO9, PPP4R2, TCEAL3, H2AC21, SRPK2
